CTCF (CCCTC-binding factor) (part 7 of 18)
Homo sapiens, GTRD 20.06

Method: at least one ChIP-seq meta-cluster of the factor in the promoter, -1000 to +100 bp from the transcription start site

Bound genes, continued:
ENSG00000235280, ENSG00000235285, ENSG00000235290, ENSG00000235297, ENSG00000235298, ENSG00000235303, ENSG00000235308, ENSG00000235316, ENSG00000235319, ENSG00000235332, ENSG00000235333, ENSG00000235338, ENSG00000235347, ENSG00000235352, ENSG00000235354, ENSG00000235361, ENSG00000235363, ENSG00000235366, ENSG00000235369, ENSG00000235370, ENSG00000235371, ENSG00000235382, ENSG00000235386, ENSG00000235408, ENSG00000235410,
ENSG00000235411, ENSG00000235415, ENSG00000235420, ENSG00000235424, ENSG00000235425, ENSG00000235438, ENSG00000235449, ENSG00000235454, ENSG00000235469, ENSG00000235486, ENSG00000235489, ENSG00000235491, ENSG00000235493, ENSG00000235495, ENSG00000235497, ENSG00000235500, ENSG00000235501, ENSG00000235510, ENSG00000235513, ENSG00000235514, ENSG00000235522, ENSG00000235534, ENSG00000235546, ENSG00000235549, ENSG00000235554,
ENSG00000235563, ENSG00000235571, ENSG00000235581, ENSG00000235586, ENSG00000235587, ENSG00000235592, ENSG00000235594, ENSG00000235595, ENSG00000235610, ENSG00000235635, ENSG00000235645, ENSG00000235647, ENSG00000235655, ENSG00000235656, ENSG00000235663, ENSG00000235665, ENSG00000235669, ENSG00000235672, ENSG00000235674, ENSG00000235677, ENSG00000235679, ENSG00000235681, ENSG00000235683, ENSG00000235689, ENSG00000235701,
ENSG00000235720, ENSG00000235733, ENSG00000235734, ENSG00000235738, ENSG00000235742, ENSG00000235746, ENSG00000235748, ENSG00000235756, ENSG00000235763, ENSG00000235775, ENSG00000235782, ENSG00000235785, ENSG00000235787, ENSG00000235790, ENSG00000235797, ENSG00000235804, ENSG00000235811, ENSG00000235813, ENSG00000235816, ENSG00000235818, ENSG00000235819, ENSG00000235822, ENSG00000235829, ENSG00000235847, ENSG00000235848,
ENSG00000235857, ENSG00000235868, ENSG00000235876, ENSG00000235879, ENSG00000235888, ENSG00000235901, ENSG00000235910, ENSG00000235911, ENSG00000235912, ENSG00000235924, ENSG00000235926, ENSG00000235930, ENSG00000235937, ENSG00000235943, ENSG00000235944, ENSG00000235945, ENSG00000235955, ENSG00000235988, ENSG00000235993, ENSG00000235994, ENSG00000235997, ENSG00000236008, ENSG00000236012, ENSG00000236015, ENSG00000236017,
ENSG00000236018, ENSG00000236021, ENSG00000236035, ENSG00000236044, ENSG00000236053, ENSG00000236054, ENSG00000236056, ENSG00000236068, ENSG00000236080, ENSG00000236085, ENSG00000236086, ENSG00000236105, ENSG00000236107, ENSG00000236115, ENSG00000236118, ENSG00000236121, ENSG00000236124, ENSG00000236136, ENSG00000236141, ENSG00000236146, ENSG00000236152, ENSG00000236153, ENSG00000236156, ENSG00000236160, ENSG00000236164,
ENSG00000236165, ENSG00000236172, ENSG00000236176, ENSG00000236180, ENSG00000236182, ENSG00000236199, ENSG00000236200, ENSG00000236208, ENSG00000236240, ENSG00000236244, ENSG00000236246, ENSG00000236248, ENSG00000236255, ENSG00000236257, ENSG00000236269, ENSG00000236274, ENSG00000236278, ENSG00000236281, ENSG00000236285, ENSG00000236307, ENSG00000236318, ENSG00000236323, ENSG00000236325, ENSG00000236327, ENSG00000236333,
ENSG00000236349, ENSG00000236352, ENSG00000236354, ENSG00000236355, ENSG00000236360, ENSG00000236375, ENSG00000236380, ENSG00000236382, ENSG00000236388, ENSG00000236394, ENSG00000236405, ENSG00000236407, ENSG00000236408, ENSG00000236409, ENSG00000236411, ENSG00000236420, ENSG00000236430, ENSG00000236431, ENSG00000236437, ENSG00000236439, ENSG00000236440, ENSG00000236442, ENSG00000236445, ENSG00000236459, ENSG00000236474,
ENSG00000236476, ENSG00000236478, ENSG00000236480, ENSG00000236491, ENSG00000236500, ENSG00000236504, ENSG00000236505, ENSG00000236514, ENSG00000236519, ENSG00000236527, ENSG00000236535, ENSG00000236539, ENSG00000236540, ENSG00000236542, ENSG00000236550, ENSG00000236555, ENSG00000236562, ENSG00000236567, ENSG00000236569, ENSG00000236580, ENSG00000236583, ENSG00000236591, ENSG00000236596, ENSG00000236603, ENSG00000236612,
ENSG00000236616, ENSG00000236617, ENSG00000236636, ENSG00000236643, ENSG00000236646, ENSG00000236648, ENSG00000236658, ENSG00000236677, ENSG00000236681, ENSG00000236683, ENSG00000236686, ENSG00000236691, ENSG00000236695, ENSG00000236698, ENSG00000236703, ENSG00000236710, ENSG00000236711, ENSG00000236712, ENSG00000236713, ENSG00000236714, ENSG00000236741, ENSG00000236751, ENSG00000236762, ENSG00000236770, ENSG00000236773,
ENSG00000236777, ENSG00000236779, ENSG00000236790, ENSG00000236792, ENSG00000236796, ENSG00000236797, ENSG00000236807, ENSG00000236811, ENSG00000236816, ENSG00000236818, ENSG00000236822, ENSG00000236828, ENSG00000236834, ENSG00000236857, ENSG00000236858, ENSG00000236867, ENSG00000236869, ENSG00000236888, ENSG00000236890, ENSG00000236894, ENSG00000236900, ENSG00000236908, ENSG00000236911, ENSG00000236928, ENSG00000236930,
ENSG00000236939, ENSG00000236940, ENSG00000236942, ENSG00000236944, ENSG00000236953, ENSG00000236957, ENSG00000236960, ENSG00000236963, ENSG00000236966, ENSG00000236972, ENSG00000236988, ENSG00000236993, ENSG00000236998, ENSG00000237001, ENSG00000237004, ENSG00000237005, ENSG00000237008, ENSG00000237017, ENSG00000237021, ENSG00000237026, ENSG00000237027, ENSG00000237042, ENSG00000237053, ENSG00000237054, ENSG00000237057,
ENSG00000237072, ENSG00000237073, ENSG00000237074, ENSG00000237090, ENSG00000237092, ENSG00000237099, ENSG00000237107, ENSG00000237118, ENSG00000237126, ENSG00000237127, ENSG00000237130, ENSG00000237137, ENSG00000237138, ENSG00000237139, ENSG00000237140, ENSG00000237141, ENSG00000237148, ENSG00000237154, ENSG00000237158, ENSG00000237160, ENSG00000237163, ENSG00000237166, ENSG00000237169, ENSG00000237170, ENSG00000237174,
ENSG00000237180, ENSG00000237193, ENSG00000237194, ENSG00000237211, ENSG00000237212, ENSG00000237217, ENSG00000237227, ENSG00000237234, ENSG00000237236, ENSG00000237242, ENSG00000237249, ENSG00000237259, ENSG00000237263, ENSG00000237264, ENSG00000237265, ENSG00000237268, ENSG00000237274, ENSG00000237276, ENSG00000237279, ENSG00000237298, ENSG00000237301, ENSG00000237308, ENSG00000237317, ENSG00000237319, ENSG00000237323,
ENSG00000237336, ENSG00000237347, ENSG00000237349, ENSG00000237350, ENSG00000237351, ENSG00000237352, ENSG00000237360, ENSG00000237379, ENSG00000237380, ENSG00000237382, ENSG00000237398, ENSG00000237402, ENSG00000237418, ENSG00000237419, ENSG00000237423, ENSG00000237426, ENSG00000237436, ENSG00000237438, ENSG00000237439, ENSG00000237451, ENSG00000237453, ENSG00000237456, ENSG00000237460, ENSG00000237494, ENSG00000237499,
ENSG00000237514, ENSG00000237517, ENSG00000237525, ENSG00000237528, ENSG00000237529, ENSG00000237530, ENSG00000237540, ENSG00000237550, ENSG00000237552, ENSG00000237553, ENSG00000237555, ENSG00000237557, ENSG00000237585, ENSG00000237586, ENSG00000237590, ENSG00000237601, ENSG00000237603, ENSG00000237606, ENSG00000237609, ENSG00000237612, ENSG00000237617, ENSG00000237629, ENSG00000237631, ENSG00000237632, ENSG00000237637,
ENSG00000237642, ENSG00000237643, ENSG00000237645, ENSG00000237646, ENSG00000237653, ENSG00000237655, ENSG00000237661, ENSG00000237662, ENSG00000237663, ENSG00000237668, ENSG00000237669, ENSG00000237670, ENSG00000237672, ENSG00000237674, ENSG00000237691, ENSG00000237704, ENSG00000237705, ENSG00000237716, ENSG00000237719, ENSG00000237722, ENSG00000237728, ENSG00000237729, ENSG00000237746, ENSG00000237747, ENSG00000237753,
ENSG00000237754, ENSG00000237757, ENSG00000237775, ENSG00000237782, ENSG00000237784, ENSG00000237786, ENSG00000237797, ENSG00000237799, ENSG00000237801, ENSG00000237804, ENSG00000237806, ENSG00000237810, ENSG00000237828, ENSG00000237836, ENSG00000237844, ENSG00000237848, ENSG00000237849, ENSG00000237854, ENSG00000237861, ENSG00000237863, ENSG00000237864, ENSG00000237874, ENSG00000237876, ENSG00000237877, ENSG00000237879,
ENSG00000237882, ENSG00000237885, ENSG00000237888, ENSG00000237897, ENSG00000237920, ENSG00000237922, ENSG00000237929, ENSG00000237934, ENSG00000237938, ENSG00000237939, ENSG00000237945, ENSG00000237947, ENSG00000237951, ENSG00000237953, ENSG00000237955, ENSG00000237959, ENSG00000237964, ENSG00000237970, ENSG00000237977, ENSG00000237978, ENSG00000237979, ENSG00000237980, ENSG00000237982, ENSG00000237987, ENSG00000238008,
ENSG00000238018, ENSG00000238021, ENSG00000238029, ENSG00000238038, ENSG00000238041, ENSG00000238042, ENSG00000238045, ENSG00000238048, ENSG00000238049, ENSG00000238058, ENSG00000238059, ENSG00000238061, ENSG00000238063, ENSG00000238065, ENSG00000238066, ENSG00000238072, ENSG00000238076, ENSG00000238081, ENSG00000238082, ENSG00000238085, ENSG00000238094, ENSG00000238108, ENSG00000238110, ENSG00000238123, ENSG00000238132,
ENSG00000238137, ENSG00000238138, ENSG00000238139, ENSG00000238141, ENSG00000238143, ENSG00000238150, ENSG00000238151, ENSG00000238153, ENSG00000238154, ENSG00000238156, ENSG00000238164, ENSG00000238165, ENSG00000238166, ENSG00000238168, ENSG00000238173, ENSG00000238188, ENSG00000238189, ENSG00000238199, ENSG00000238215, ENSG00000238220, ENSG00000238221, ENSG00000238225, ENSG00000238231, ENSG00000238242, ENSG00000238246,
ENSG00000238249, ENSG00000238251, ENSG00000238254, ENSG00000238257, ENSG00000238259, ENSG00000238262, ENSG00000238266, ENSG00000238268, ENSG00000238275, ENSG00000238279, ENSG00000238286, ENSG00000238287, ENSG00000238290, ENSG00000238324, ENSG00000238344, ENSG00000238755, ENSG00000239112, ENSG00000239203, ENSG00000239207, ENSG00000239210, ENSG00000239218, ENSG00000239253, ENSG00000239254, ENSG00000239256, ENSG00000239263,
ENSG00000239265, ENSG00000239293, ENSG00000239323, ENSG00000239332, ENSG00000239395, ENSG00000239405, ENSG00000239408, ENSG00000239413, ENSG00000239432, ENSG00000239435, ENSG00000239443, ENSG00000239445, ENSG00000239453, ENSG00000239465, ENSG00000239486, ENSG00000239500, ENSG00000239517, ENSG00000239519, ENSG00000239523, ENSG00000239524, ENSG00000239527, ENSG00000239528, ENSG00000239539, ENSG00000239544, ENSG00000239552,
ENSG00000239559, ENSG00000239569, ENSG00000239600, ENSG00000239607, ENSG00000239614, ENSG00000239641, ENSG00000239659, ENSG00000239670, ENSG00000239706, ENSG00000239719, ENSG00000239736, ENSG00000239783, ENSG00000239792, ENSG00000239793, ENSG00000239801, ENSG00000239804, ENSG00000239809, ENSG00000239828, ENSG00000239881, ENSG00000239899, ENSG00000239911, ENSG00000239912, ENSG00000239926, ENSG00000239941, ENSG00000239944,
ENSG00000239967, ENSG00000239969, ENSG00000239978, ENSG00000239985, ENSG00000239995, ENSG00000240006, ENSG00000240036, ENSG00000240048, ENSG00000240050, ENSG00000240058, ENSG00000240063, ENSG00000240097, ENSG00000240103, ENSG00000240107, ENSG00000240108, ENSG00000240122, ENSG00000240132, ENSG00000240163, ENSG00000240180, ENSG00000240216, ENSG00000240219, ENSG00000240231, ENSG00000240246, ENSG00000240271, ENSG00000240291,
ENSG00000240328, ENSG00000240338, ENSG00000240359, ENSG00000240373, ENSG00000240375, ENSG00000240404, ENSG00000240412, ENSG00000240429, ENSG00000240458, ENSG00000240463, ENSG00000240477, ENSG00000240489, ENSG00000240490, ENSG00000240513, ENSG00000240520, ENSG00000240524, ENSG00000240535, ENSG00000240562, ENSG00000240568, ENSG00000240579, ENSG00000240621, ENSG00000240634, ENSG00000240652, ENSG00000240666, ENSG00000240667,
ENSG00000240704, ENSG00000240759, ENSG00000240761, ENSG00000240774, ENSG00000240777, ENSG00000240790, ENSG00000240800, ENSG00000240813, ENSG00000240868, ENSG00000240875, ENSG00000240914, ENSG00000240934, ENSG00000240970, ENSG00000240974, ENSG00000241026, ENSG00000241030, ENSG00000241035, ENSG00000241043, ENSG00000241095, ENSG00000241101, ENSG00000241102, ENSG00000241103, ENSG00000241112, ENSG00000241114, ENSG00000241143,
ENSG00000241146, ENSG00000241162, ENSG00000241211, ENSG00000241228, ENSG00000241255, ENSG00000241257, ENSG00000241286, ENSG00000241305, ENSG00000241318, ENSG00000241353, ENSG00000241362, ENSG00000241367, ENSG00000241383, ENSG00000241397, ENSG00000241411, ENSG00000241416, ENSG00000241438, ENSG00000241439, ENSG00000241456, ENSG00000241462, ENSG00000241464, ENSG00000241473, ENSG00000241499, ENSG00000241526, ENSG00000241529,
ENSG00000241532, ENSG00000241539, ENSG00000241547, ENSG00000241556, ENSG00000241572, ENSG00000241573, ENSG00000241607, ENSG00000241621, ENSG00000241622, ENSG00000241640, ENSG00000241641, ENSG00000241656, ENSG00000241661, ENSG00000241673, ENSG00000241690, ENSG00000241695, ENSG00000241721, ENSG00000241723, ENSG00000241738, ENSG00000241754, ENSG00000241767, ENSG00000241859, ENSG00000241879, ENSG00000241888, ENSG00000241889,
ENSG00000241907, ENSG00000241913, ENSG00000241946, ENSG00000241950, ENSG00000241975, ENSG00000241984, ENSG00000241985, ENSG00000241990, ENSG00000241991, ENSG00000241993, ENSG00000242001, ENSG00000242017, ENSG00000242041, ENSG00000242068, ENSG00000242073, ENSG00000242094, ENSG00000242097, ENSG00000242119, ENSG00000242136, ENSG00000242140, ENSG00000242142, ENSG00000242147, ENSG00000242150, ENSG00000242156, ENSG00000242162,
ENSG00000242163, ENSG00000242178, ENSG00000242206, ENSG00000242242, ENSG00000242244, ENSG00000242255, ENSG00000242262, ENSG00000242267, ENSG00000242272, ENSG00000242285, ENSG00000242293, ENSG00000242307, ENSG00000242314, ENSG00000242324, ENSG00000242326, ENSG00000242337, ENSG00000242358, ENSG00000242366, ENSG00000242387, ENSG00000242390, ENSG00000242411, ENSG00000242440, ENSG00000242444, ENSG00000242488, ENSG00000242507,
ENSG00000242520, ENSG00000242531, ENSG00000242537, ENSG00000242552, ENSG00000242561, ENSG00000242588, ENSG00000242598, ENSG00000242602, ENSG00000242613, ENSG00000242634, ENSG00000242675, ENSG00000242683, ENSG00000242686, ENSG00000242687, ENSG00000242703, ENSG00000242735, ENSG00000242736, ENSG00000242737, ENSG00000242741, ENSG00000242756, ENSG00000242759, ENSG00000242770, ENSG00000242771, ENSG00000242791, ENSG00000242797,
ENSG00000242816, ENSG00000242828, ENSG00000242908, ENSG00000242915, ENSG00000242925, ENSG00000242948, ENSG00000242953, ENSG00000242960, ENSG00000242970, ENSG00000242990, ENSG00000242992, ENSG00000243007, ENSG00000243022, ENSG00000243024, ENSG00000243027, ENSG00000243038, ENSG00000243044, ENSG00000243058, ENSG00000243085, ENSG00000243193, ENSG00000243225, ENSG00000243243, ENSG00000243256, ENSG00000243276, ENSG00000243280,
ENSG00000243287, ENSG00000243295, ENSG00000243300, ENSG00000243302, ENSG00000243328, ENSG00000243347, ENSG00000243352, ENSG00000243368, ENSG00000243385, ENSG00000243404, ENSG00000243423, ENSG00000243440, ENSG00000243479, ENSG00000243491, ENSG00000243494, ENSG00000243495, ENSG00000243501, ENSG00000243507, ENSG00000243518, ENSG00000243531, ENSG00000243538, ENSG00000243568, ENSG00000243583, ENSG00000243593, ENSG00000243609,
ENSG00000243621, ENSG00000243635, ENSG00000243643, ENSG00000243659, ENSG00000243664, ENSG00000243674, ENSG00000243675, ENSG00000243679, ENSG00000243680, ENSG00000243686, ENSG00000243696, ENSG00000243721, ENSG00000243744, ENSG00000243766, ENSG00000243799, ENSG00000243802, ENSG00000243828, ENSG00000243832, ENSG00000243853, ENSG00000243877, ENSG00000243915, ENSG00000243925, ENSG00000243930, ENSG00000243961, ENSG00000243974,
ENSG00000243981, ENSG00000243993, ENSG00000243995, ENSG00000244036, ENSG00000244039, ENSG00000244061, ENSG00000244062, ENSG00000244065, ENSG00000244076, ENSG00000244086, ENSG00000244088, ENSG00000244119, ENSG00000244142, ENSG00000244144, ENSG00000244153, ENSG00000244159, ENSG00000244193, ENSG00000244199, ENSG00000244211, ENSG00000244213, ENSG00000244239, ENSG00000244245, ENSG00000244247, ENSG00000244255, ENSG00000244259,
ENSG00000244265, ENSG00000244273, ENSG00000244281, ENSG00000244283, ENSG00000244286, ENSG00000244292, ENSG00000244295, ENSG00000244300, ENSG00000244301, ENSG00000244310, ENSG00000244313, ENSG00000244321, ENSG00000244358, ENSG00000244361, ENSG00000244422, ENSG00000244479, ENSG00000244490, ENSG00000244493, ENSG00000244510, ENSG00000244513, ENSG00000244541, ENSG00000244556, ENSG00000244559, ENSG00000244560, ENSG00000244561,
ENSG00000244571, ENSG00000244573, ENSG00000244619, ENSG00000244627, ENSG00000244641, ENSG00000244649, ENSG00000244652, ENSG00000244657, ENSG00000244668, ENSG00000244676, ENSG00000244682, ENSG00000244712, ENSG00000244717, ENSG00000244720, ENSG00000244723, ENSG00000244753, ENSG00000244879, ENSG00000245059, ENSG00000245156, ENSG00000245261, ENSG00000245281, ENSG00000245322, ENSG00000245330, ENSG00000245385, ENSG00000245468,
ENSG00000245526, ENSG00000245552, ENSG00000245662, ENSG00000245694, ENSG00000245750, ENSG00000245768, ENSG00000245904, ENSG00000245910, ENSG00000245958, ENSG00000245970, ENSG00000246095, ENSG00000246100, ENSG00000246115, ENSG00000246203, ENSG00000246250, ENSG00000246263, ENSG00000246283, ENSG00000246316, ENSG00000246323, ENSG00000246334, ENSG00000246448, ENSG00000246451, ENSG00000246560, ENSG00000246575, ENSG00000246596,
ENSG00000246627, ENSG00000246851, ENSG00000246877, ENSG00000246889, ENSG00000246898, ENSG00000246982, ENSG00000247049, ENSG00000247134, ENSG00000247199, ENSG00000247311, ENSG00000247317, ENSG00000247324, ENSG00000247373, ENSG00000247381, ENSG00000247570, ENSG00000247699, ENSG00000247735, ENSG00000247844, ENSG00000247853, ENSG00000247872, ENSG00000247993, ENSG00000248015, ENSG00000248019, ENSG00000248050, ENSG00000248092,
ENSG00000248101, ENSG00000248117, ENSG00000248118, ENSG00000248120, ENSG00000248121, ENSG00000248126, ENSG00000248127, ENSG00000248138, ENSG00000248139, ENSG00000248145, ENSG00000248155, ENSG00000248159, ENSG00000248160, ENSG00000248161, ENSG00000248180, ENSG00000248184, ENSG00000248200, ENSG00000248202, ENSG00000248209, ENSG00000248215, ENSG00000248216, ENSG00000248222, ENSG00000248227, ENSG00000248231, ENSG00000248235,
ENSG00000248236, ENSG00000248245, ENSG00000248249, ENSG00000248275, ENSG00000248278, ENSG00000248283, ENSG00000248286, ENSG00000248290, ENSG00000248320, ENSG00000248334, ENSG00000248336, ENSG00000248337, ENSG00000248340, ENSG00000248347, ENSG00000248349, ENSG00000248350, ENSG00000248351, ENSG00000248365, ENSG00000248394, ENSG00000248397, ENSG00000248406, ENSG00000248408, ENSG00000248409, ENSG00000248415, ENSG00000248422,
ENSG00000248423, ENSG00000248426, ENSG00000248444, ENSG00000248448, ENSG00000248456, ENSG00000248457, ENSG00000248458, ENSG00000248459, ENSG00000248491, ENSG00000248503, ENSG00000248511, ENSG00000248515, ENSG00000248521, ENSG00000248531, ENSG00000248532, ENSG00000248537, ENSG00000248538, ENSG00000248543, ENSG00000248546, ENSG00000248554, ENSG00000248564, ENSG00000248569, ENSG00000248571, ENSG00000248577, ENSG00000248578,
ENSG00000248585, ENSG00000248587, ENSG00000248590, ENSG00000248613, ENSG00000248616, ENSG00000248621, ENSG00000248626, ENSG00000248635, ENSG00000248639, ENSG00000248645, ENSG00000248651, ENSG00000248652, ENSG00000248660, ENSG00000248668, ENSG00000248676, ENSG00000248682, ENSG00000248685, ENSG00000248687, ENSG00000248692, ENSG00000248693, ENSG00000248696, ENSG00000248702, ENSG00000248708, ENSG00000248711, ENSG00000248717,
ENSG00000248727, ENSG00000248740, ENSG00000248745, ENSG00000248750, ENSG00000248751, ENSG00000248752, ENSG00000248755, ENSG00000248763, ENSG00000248764, ENSG00000248766, ENSG00000248767, ENSG00000248770, ENSG00000248772, ENSG00000248780, ENSG00000248785, ENSG00000248794, ENSG00000248795, ENSG00000248796, ENSG00000248803, ENSG00000248807, ENSG00000248821, ENSG00000248830, ENSG00000248840, ENSG00000248846, ENSG00000248853,
ENSG00000248861, ENSG00000248867, ENSG00000248873, ENSG00000248878, ENSG00000248880, ENSG00000248884, ENSG00000248895, ENSG00000248903, ENSG00000248909, ENSG00000248916, ENSG00000248924, ENSG00000248925, ENSG00000248926, ENSG00000248928, ENSG00000248929, ENSG00000248930, ENSG00000248949, ENSG00000248955, ENSG00000248958, ENSG00000248969, ENSG00000248979, ENSG00000248986, ENSG00000248987, ENSG00000248993, ENSG00000248996,
ENSG00000248999, ENSG00000249002, ENSG00000249004, ENSG00000249006, ENSG00000249012, ENSG00000249013, ENSG00000249014, ENSG00000249026, ENSG00000249028, ENSG00000249050, ENSG00000249051, ENSG00000249055, ENSG00000249056, ENSG00000249065, ENSG00000249069, ENSG00000249079, ENSG00000249081, ENSG00000249085, ENSG00000249092, ENSG00000249096, ENSG00000249098, ENSG00000249105, ENSG00000249112, ENSG00000249116, ENSG00000249127,
ENSG00000249129, ENSG00000249135, ENSG00000249141, ENSG00000249149, ENSG00000249152, ENSG00000249157, ENSG00000249176, ENSG00000249189, ENSG00000249207, ENSG00000249209, ENSG00000249210, ENSG00000249212, ENSG00000249216, ENSG00000249226, ENSG00000249238, ENSG00000249240, ENSG00000249245, ENSG00000249249, ENSG00000249259, ENSG00000249264, ENSG00000249266, ENSG00000249271, ENSG00000249278, ENSG00000249282, ENSG00000249283,
ENSG00000249284, ENSG00000249287, ENSG00000249289, ENSG00000249290, ENSG00000249293, ENSG00000249301, ENSG00000249307, ENSG00000249311, ENSG00000249316, ENSG00000249330, ENSG00000249332, ENSG00000249333, ENSG00000249334, ENSG00000249338, ENSG00000249345, ENSG00000249352, ENSG00000249359, ENSG00000249360, ENSG00000249363, ENSG00000249365, ENSG00000249367, ENSG00000249372, ENSG00000249378, ENSG00000249400, ENSG00000249406,
ENSG00000249407, ENSG00000249410, ENSG00000249416, ENSG00000249418, ENSG00000249421, ENSG00000249423, ENSG00000249425, ENSG00000249433, ENSG00000249452, ENSG00000249453, ENSG00000249467, ENSG00000249486, ENSG00000249494, ENSG00000249495, ENSG00000249514, ENSG00000249516, ENSG00000249519, ENSG00000249520, ENSG00000249522, ENSG00000249525, ENSG00000249539, ENSG00000249540, ENSG00000249545, ENSG00000249551, ENSG00000249557,
ENSG00000249562, ENSG00000249564, ENSG00000249565, ENSG00000249572, ENSG00000249577, ENSG00000249590, ENSG00000249599, ENSG00000249601, ENSG00000249623, ENSG00000249627, ENSG00000249649, ENSG00000249650, ENSG00000249664, ENSG00000249669, ENSG00000249673, ENSG00000249679, ENSG00000249686, ENSG00000249689, ENSG00000249727, ENSG00000249738, ENSG00000249740, ENSG00000249741, ENSG00000249743, ENSG00000249745, ENSG00000249746,
ENSG00000249755, ENSG00000249761, ENSG00000249763, ENSG00000249768, ENSG00000249771, ENSG00000249773, ENSG00000249776, ENSG00000249779, ENSG00000249786, ENSG00000249790, ENSG00000249795, ENSG00000249798, ENSG00000249806, ENSG00000249808, ENSG00000249819, ENSG00000249829, ENSG00000249830, ENSG00000249834, ENSG00000249838, ENSG00000249840, ENSG00000249843, ENSG00000249846, ENSG00000249852, ENSG00000249876, ENSG00000249881,
ENSG00000249887, ENSG00000249888, ENSG00000249898, ENSG00000249904, ENSG00000249916, ENSG00000249920, ENSG00000249927, ENSG00000249930, ENSG00000249947, ENSG00000249950, ENSG00000249965, ENSG00000249967, ENSG00000249973, ENSG00000249976, ENSG00000249986, ENSG00000249996, ENSG00000250016, ENSG00000250027, ENSG00000250031, ENSG00000250038, ENSG00000250039, ENSG00000250045, ENSG00000250049, ENSG00000250053, ENSG00000250061,
ENSG00000250068, ENSG00000250071, ENSG00000250076, ENSG00000250080, ENSG00000250091, ENSG00000250099, ENSG00000250103, ENSG00000250105, ENSG00000250106, ENSG00000250114, ENSG00000250115, ENSG00000250118, ENSG00000250129, ENSG00000250156, ENSG00000250159, ENSG00000250162, ENSG00000250174, ENSG00000250182, ENSG00000250183, ENSG00000250189, ENSG00000250190, ENSG00000250194, ENSG00000250195, ENSG00000250202, ENSG00000250213,
ENSG00000250222, ENSG00000250229, ENSG00000250231, ENSG00000250238, ENSG00000250243, ENSG00000250244, ENSG00000250250, ENSG00000250253, ENSG00000250257, ENSG00000250258, ENSG00000250264, ENSG00000250271, ENSG00000250272, ENSG00000250277, ENSG00000250282, ENSG00000250292, ENSG00000250293, ENSG00000250299, ENSG00000250300, ENSG00000250309, ENSG00000250316, ENSG00000250322, ENSG00000250329, ENSG00000250330, ENSG00000250331,
ENSG00000250332, ENSG00000250339, ENSG00000250340, ENSG00000250341, ENSG00000250343, ENSG00000250344, ENSG00000250347, ENSG00000250349, ENSG00000250354, ENSG00000250356, ENSG00000250357, ENSG00000250359, ENSG00000250362, ENSG00000250376, ENSG00000250384, ENSG00000250385, ENSG00000250391, ENSG00000250393, ENSG00000250398, ENSG00000250400, ENSG00000250409, ENSG00000250411, ENSG00000250417, ENSG00000250424, ENSG00000250432,
ENSG00000250441, ENSG00000250448, ENSG00000250458, ENSG00000250461, ENSG00000250472, ENSG00000250474, ENSG00000250482, ENSG00000250485, ENSG00000250507, ENSG00000250508, ENSG00000250517, ENSG00000250519, ENSG00000250522, ENSG00000250529, ENSG00000250535, ENSG00000250536, ENSG00000250538, ENSG00000250546, ENSG00000250560, ENSG00000250562, ENSG00000250564, ENSG00000250568, ENSG00000250573, ENSG00000250574, ENSG00000250576,
ENSG00000250587, ENSG00000250592, ENSG00000250600, ENSG00000250602, ENSG00000250603, ENSG00000250609, ENSG00000250611, ENSG00000250622, ENSG00000250629, ENSG00000250634, ENSG00000250636, ENSG00000250640, ENSG00000250642, ENSG00000250644, ENSG00000250645, ENSG00000250646, ENSG00000250654, ENSG00000250655, ENSG00000250656, ENSG00000250658, ENSG00000250662, ENSG00000250666, ENSG00000250667, ENSG00000250672, ENSG00000250678,
ENSG00000250684, ENSG00000250692, ENSG00000250703, ENSG00000250705, ENSG00000250711, ENSG00000250715, ENSG00000250716, ENSG00000250721, ENSG00000250725, ENSG00000250727, ENSG00000250728, ENSG00000250731, ENSG00000250740, ENSG00000250749, ENSG00000250752, ENSG00000250756, ENSG00000250760, ENSG00000250761, ENSG00000250762, ENSG00000250767, ENSG00000250770, ENSG00000250771, ENSG00000250778, ENSG00000250815, ENSG00000250825,
ENSG00000250835, ENSG00000250839, ENSG00000250848, ENSG00000250850, ENSG00000250853, ENSG00000250857, ENSG00000250860, ENSG00000250877, ENSG00000250890, ENSG00000250891, ENSG00000250900, ENSG00000250905, ENSG00000250906, ENSG00000250910, ENSG00000250913, ENSG00000250914, ENSG00000250921, ENSG00000250923, ENSG00000250929, ENSG00000250938, ENSG00000250956, ENSG00000250961, ENSG00000250966, ENSG00000250968, ENSG00000250971,
ENSG00000250973, ENSG00000250979, ENSG00000250982, ENSG00000250984, ENSG00000250995, ENSG00000250999, ENSG00000251001, ENSG00000251003, ENSG00000251012, ENSG00000251015, ENSG00000251018, ENSG00000251032, ENSG00000251038, ENSG00000251050, ENSG00000251061, ENSG00000251066, ENSG00000251078, ENSG00000251079, ENSG00000251105, ENSG00000251106, ENSG00000251107, ENSG00000251108, ENSG00000251112, ENSG00000251118, ENSG00000251123
